# mRNA functions: binding: ZF

Organism: Caenorhabditis elegans
Source: WormCat

Genes (17):
- fox-1 (Sex determination protein fox-1)
- gla-3 (C3H1-type domain-containing protein)
- hrpk-1 (Heterogeneous nuclear ribonucleoprotein K homolog)
- hrpk-2 (KH domain-containing protein hrpk-2)
- mec-8 (RRM domain-containing protein)
- mex-1 (C3H1-type domain-containing protein)
- mex-5 (Zinc finger protein mex-5)
- mex-6 (Zinc finger protein mex-6)
- ncl-1 (B box-type domain-containing protein;B-box type zinc finger protein ncl-1;RING-type E3 ubiquitin transferase)
- nos-1 (Nanos-type domain-containing protein)
- nos-2 (Nanos-type domain-containing protein)
- nos-3 (Nanos-type domain-containing protein)
- oma-1 (CCCH-type zinc finger protein oma-1)
- oma-2 (CCCH-type zinc finger protein oma-2)
- pie-1 (Pharynx and intestine in excess protein 1)
- pos-1 (RNA-binding protein pos-1)
- zfr-1 (DZF domain-containing protein)
